Gene set: MP_EXCESSIVE_VOCALIZATION
Species: Mus musculus
Database: MSigDB 2026.2.Mm, Mammalian Phenotype Ontology
Description: producing sound from the vocal organs more frequently or more loudly than expected
Exact source: MP:0013140

Members (8):
- Atp1a2 (ATPase, Na+/K+ transporting, alpha 2 polypeptide)
- Chd8 (chromodomain helicase DNA binding protein 8)
- Grin2d (glutamate receptor, ionotropic, NMDA2D (epsilon 4))
- Itpr3 (inositol 1,4,5-triphosphate receptor 3)
- Jakmip1 (janus kinase and microtubule interacting protein 1)
- Myt1l (myelin transcription factor 1-like)
- Shank3 (SH3 and multiple ankyrin repeat domains 3)
- Slc1a4 (solute carrier family 1 (glutamate/neutral amino acid transporter), member 4)
